Organism: Homo sapiens
Source: ChEA3 tissue library, lymphatic
Content: genes co-expressed with the factor in samples of this tissue

Co-expressed genes (300):
RP11-75L1.2, SUPT7L, PPWD1, TTC41P, TAF7, ZNF138, ATP6V1E2, BNIP3P6, BNIP3P2, GOLGA8A, CCDC82, MSANTD2, ZSCAN26, RP11-56M3.1, LA16C-13E4.3, H2BW2, AC026150.6, CH17-258A22.4, PRPF39, RBM22, LTV1, ZNF700, PRPF38B, TUBBP9, ABCA11P,
TMEM218, TMSB4XP8, MTERF3, KCND1, RP11-483E23.2, KRT8P12, ZMAT1, OR2B6, RP13-685P2.7, CTXN3, POC5, CH507-9B2.9, ZNF600, EML6, LL22NC03-24A12.9, RP11-5P22.1, MIS12, ZNF195, ZNF266, INTS6L, ZSCAN21, RPL31P3, NUP42, ZNF211, POLR3F,
PPP1R3A, RP11-407P18.1, UBA3, RP11-488L18.4, NDUFAF7, ORMDL1, DNAJC2, UBLCP1, YWHAEP1, MTRF1, ANAPC7, RP11-927P21.5, ZNF671, GORAB, KRCC1, CNR1, OSBPL3, RP1-228P16.1, RP11-278C7.1, CD70, GOLGA6L9, TCERG1, ZNF582, RP11-168A11.4, DCANP1,
SLC35B3, ZBED8L, GTSF1, VPS29, RP11-179H18.5, METTL3, THOC1, MTRES1, ZNF224, ERMARD, SMN2, BNIP3P7, PRR3, RINT1, DDX55, ZCCHC8, GOLM2P1, CCNT2, ARV1, ZSCAN9, CIAO1, CNOT8, TAF11, TMEM126B, HARS2,
MTCP1, DAXX, HSD17B7P2, AC024937.6, SPATA9, GTSF1L, CBX3, UBE2G2, SLC25A46, RP13-104F24.1, ATG12, MRFAP1L1, MAGEA9B, ALKBH1, AC006978.6, ZNF603P, OR7E140P, ZKSCAN8P1, FDXACB1, RP11-583F2.6, SEPTIN7, LYSET, RBM6, ETAA1, ERCC5,
UPRT, NUFIP1, NRDC, LRRC39, ERH, ABI1, ANAPC4, PDCD6IP, KCNAB3, SAXO6, RBM25, RPL6, MGME1, DBF4, HLA-DRB4, PMS2CL, MED7, ZNF317, SHLD1, UCP3, PJVK, AJ239321.3, TMEM243, TRIM26, ZDHHC6,
EXOSC9, TCHP, PSME3IP1, RFXAP, KLHL14, GTF2IP23, GDF9, SKP1P1, ZBTB9, CWC25, FANCL, NSA2, MRPL1, RP9, ZNF691, TPP2, AC068134.10, GEMIN8, PRPF3, IQCB1, DHX16, CDADC1, RP11-514P8.6, UBE4A, PMS2P3,
UFM1, RPS20P35, SS18, SIGLEC15, RPL37, ZNF30, SHLD3, ZNF547, TMX3, SOCS5P4, CH17-264B6.4, GTF2H1, LCE1B, METTL18, SMIM10L1, POLR3GL, EIF2B1, AGER, AKT1, CDKL3, SRSF11, CTD-2561J22.2, PSMG2, PHF11, MTIF2,
ALKBH8, TDP2, SFR1, USP4, ZCCHC10, RP11-134F2.8, LDAH, PFDN6, RP11-153M3.1, PMEL, TRIM34, MFF, CLEC2D, ARMCX6, TBC1D3L, CPEB1, DCAF5, TBCC, SETP17, BTN2A1, AC069282.6, PPP4R3B, MANSC4, ANKRD49, ZNF84,
RP4-635E18.9, IKZF5, WDR75, CERS5, FCRL3, NPM1P25, BNIP3P3, DUS4L, ARGLU1, RPL32P29, SLC25A36, CPT1B, ANKRD10, VCPKMT, THUMPD2, ATP23, ALG6, SNRPA1, USPL1, RNFT1, HNRNPCP1, NFKBIE, TRAF5, ANKRA2, HDHD2,
VN1R9P, POLR2J4, PYROXD1, ZNF384, CLK4, ZBED5, GOLGA8B, OSGEP, PPP2R3C, LUC7L, SRSF3, C11orf71, KMT5A, NR2C1, RP11-141C7.3, RPL7P50, RNF146, CCHCR1, PRKD3, ZNF182, ZNF595, CBLN3, SF3B1, NPIPA5, ZIC2,
TIGD7, C2CD5, NOL8, AL592183.1, MPV17, ZBTB14, ERMN, ZNF449, IL18, RP4-798A17.5, ERCC3, BTF3, ST3GAL5, ATG14, ALG13, RP13-104F24.3, SMARCE1, GOLGA6L5P, CMTR2, FASTKD3, SH2D4B, EXOC1, GBA1LP, RP11-835E18.4, EIF3E

Transcription factor: ZNF354A (zinc finger protein 354A)
